# abnormalities

Organism: Homo sapiens
Source: Harmonizome dataset GeneRIF Biological Term Annotations
Set type: biological term
Association: gene-biological term associations from literature-supported statements describing functions of genes
Measurement: association by literature curation

Genes (571):
SPP1, GRIN2B, SHOX, ABCA4, HBA1, CHRNA4, WNT3, PAX6, MYB, MBL2, CEBPB, GLI3, TOR1A, TNXB, CASR, INSIG2, RECQL4, LEPQTL1, SPTLC1, TUSC2, COMT, HOXA1, SALL1, GSTT1, PRKN,
NPPB, NR3C2, BCL6, FOXC2, HCN4, FOXE3, IRS1, PDGFRA, MSR1, UGT1A6, COL4A4, CDC20, NOS1, TRIB3, PRAM1, KCNA3, POMT1, LZTFL1, RASSF5, ICAM1, PRKACB, FAAH, RS1, SCN2A, SNCA,
JAK2, GNB3, TFR2, ABCC8, GLA, RARA, KEAP1, TGFB1, THBD, C1QBP, NSD2, TGM3, HSP90B1, CD46, VAMP7, SCN5A, C3, IL10, HDAC4, SIX3, IAPP, NSD1, MAOA, HMGA2, PANK1,
EFNB1, PBRM1, SELE, WNT9B, TERF2IP, WT2, PTPRC, DSP, EIF2B5, SURF1, UPB1, MTRR, PCNT, KRAS, EGFR, ADRA2A, PGAP1, PROS1, SLC26A4, MIR17, UBQLN2, BDNF, IL6ST, BRCA1, MECOM,
TG, RYR1, EN2, ALK, CLRN1, DSTYK, ATG16L1, CDKN1A, FGFR3, GBA1, FGB, AGTR1, RET, PRPH, LIG4, MPZ, SRSF2, MIR34A, YBX1, MYBPC3, DDX11, CFH, POU5F1, ABL1, KIF5A,
TYROBP, WNT5A, BACE1, MCPH1, HMGB1, IFNGR2, TGFBR1, ACE, SFTPC, STK11IP, ERBB2, F3, CNTNAP2, ATP7B, AGER, PPARD, SCARB1, CCN2, ROS1, PNPLA3, PRKAG2, FOXC1, OPN3, TFE3, COMP,
AURKA, FOXP2, ITCH, CHRNB2, TERF2, IL10RB, PRPH2, MTOR, PFN1, SETBP1, KCNE3, HTR2C, DES, TBXT, CDKN2B, TP63, MDM2, PIGA, HNF1B, CST3, CD40, TNFSF13B, WT1, NIPAL4, TLR4,
CDKN2A, EPO, SF3B1, TAFAZZIN, TGFB2, LAMP2, C4B, MYCN, TNFSF11, TUBB3, NDP, FGF8, RNF213, TNFAIP3, NPC1, RASA1, IL18, TNFRSF11A, CLN8, EPAS1, MIR17HG, PSEN1, GPT, CYP1B1, SACS,
PHYH, PAX5, CASQ2, PRKAR2B, CEP83, LHX4, GTF2IRD1, PBX1, NPRL3, NOTCH3, TYR, FANCD2, HBB, IKZF1, CD40LG, BRCA2, PAX2, SAA1, PNKP, PTPN11, AICDA, RPGRIP1L, RSPH4A, HNF1A, RP1L1,
IL15, CACNA2D2, ERCC1, NRG1, KCNJ11, CUL1, STAT3, PIGO, NR3C1, FRAS1, FLNA, CDC73, COX20, SDC4, SKP1, TRPV4, CXCR4, ERBB3, UGT1A1, EGR1, WNT1, CLDN19, PLK1, SLC18A3, LHX1,
TREM2, ANKH, GRID2, F5, BANF1, AP3M2, GALT, PRKAA1, CYP2E1, SHH, PLCG2, TMC8, NR0B1, VHL, GATA3, AURKB, THPO, JARID2, RRS1, PKD1, JUP, C1QTNF5, PCSK9, SPTA1, LARP4,
PDGFRB, OCRL, HNRNPU, FAN1, RPS19, RB1, IL5, TP53, TIMP3, PPARGC1A, STRA6, YKT6, ALDH7A1, TSHR, S100B, GH1, HLA-B, HTR2A, AR, MAPT, IL6, KCNN2, ATR, PGF, CBL,
ATXN3, COL4A2, RHO, NINL, RUNX1, GOT1, ADRA1A, SERPINF1, HSD11B2, TTC19, UBE3A, POMT2, ATP2A2, PRDX6, F2, MIR155, DISC1, LINC00299, DEAF1, LMNA, REG1A, MSX1, IGF1R, ELN, ATXN7,
ACP2, SOCS1, FREM2, FLT3, CHEK1, CCND1, NPM1, COL1A1, CHAT, LAMA2, ERCC2, AVEN, GRK4, RIT1, SFTPB, KPNB1, PROK1, SMARCB1, MATN3, MYC, SPINT2, CYP1A1, TRPC3, CACNB2, SLC30A4,
HSD17B4, SLC2A9, CFTR, AKT2, IGF1, GRN, SMN1, C9orf72, PODXL, CLCN5, GATA1, CACNA1D, BEST1, KCNH2, SGCE, RPL5, IFNG, STUB1, CYP2B6, PINK1, MTHFR, RIGI, PAX8, DMD, FABP4,
MYH10, B2M, DTD1, PCDH15, TNNT2, APC, SCO2, HSPA1B, DNM1L, EFHC1, HTT, NPR3, CSF3R, BCHE, HSD11B1, SFRP1, SLC1A2, TGFBI, MIR29A, LRRK2, GATA2, NCAM1, FAS, NOTCH1, MPL,
KIF21A, PIK3CG, LAMB2, ATXN1, TCF4, PLAGL1, GNAS, CACNA1C, CXCR1, GHR, SOD1, MFN2, RNLS, ACTB, HESX1, CDKL5, FBN1, RPGR, CHN1, ST8SIA4, DKK1, ADIPOQ, AGT, PON1, REG1B,
CHRNA7, THRB, CBFB, GCG, VWF, HECW1, BCL2, HHIP, GUCY2D, POLG, ASXL1, STK11, HAX1, KCNA1, CRP, FIP1L1, NAMPT, SAR1B, NRAS, NF1, PANK2, RAG1, TPO, PHOX2B, SLC4A4,
GFAP, CYP21A2, CACNA1A, PTGS2, FOXP1, UGT1A, FADS1, FERMT3, GSC, CTNNB1, SELP, PML, KLK6, IFT140, ANOS1, NR2E3, WNT10A, DIS3L2, MECP2, DLX4, TUBA1A, FMR1, IL7R, PWAR5, GALE,
CD36, RGS2, ALDH5A1, PIGM, RETN, BAX, SLC12A1, ABCA3, TWIST1, GHRHR, TNF, ANKRD1, GJB2, PKD2, ALX4, COCH, KCNA5, ZNF592, BIRC3, ENG, ZEB2, PVT1, ATXN10, SLC6A4, IL2RA,
PTEN, TF, VEGFA, ABCB1, ALAD, PAFAH1B1, APOE, PHYHIP, HIF1A, NKX2-5, WNT4, KMT2A, DTNBP1, DMRT1, CD247, ESR1, SPG11, APOB, LMX1B, NELFA, AKT1, TGFBR2, CD177, LIPA, MALT1,
HSD3B2, CEBPA, MEN1, VDR, KCNV2, SIRT1, FOXP3, QKI, IRF4, GHRL, NPPA, INS, TARDBP, APP, TLX1, SOST, LEPR, HLA-DRB1, GRM3, DMBT1, FADS2, LIF, IL21, SPAST, FEV,
FGF9, TERC, SPTBN2, TLR2, MYH11, SCGB1A1, TSC2, NR2E1, NLRP7, YWHAE, AP2S1, FGF23, EDN1, XPA, ESCO2, MEFV, BCR, ATM, PRL, WNT7A, GSTM1
